T follicular helper cell differentiation
Bos taurus, Gene Ontology annotations

The process in which a relatively unspecialized T cell acquires specialized features of a mature T follicular helper cell.

Identifier: GO:0061470
Synonyms: T-helper follicular cell differentiation
Parent terms: is a T-helper cell differentiation; is a exhausted T cell differentiation
Aspect: biological process
Evidence codes: IEA electronic annotation; ISS sequence or structural similarity

Genes annotated directly (5):
- ASCL2 (achaete-scute family bHLH transcription factor 2): involved in, IEA
- GPR183 (G protein-coupled receptor 183): involved in, ISS; IEA
- IL21 (interleukin 21): involved in, IEA; ISS
- ICOS (inducible T cell costimulator): involved in, IEA
- TBK1 (TANK binding kinase 1): involved in, IEA
